# BCGitis

Organism: Homo sapiens
Source: Human Phenotype Ontology gene annotations

Local or regional infection with Bacillus Calmette-Guerin (BCG) following vaccination.

Genes with this phenotype in their diseases (15):
- RFX5 (regulatory factor X5): MHC class II deficiency 3 (OMIM:620816, 1/5)
- STAT1 (signal transducer and activator of transcription 1): Mendelian susceptibility to mycobacterial diseases due to partial STAT1 deficiency (OMIM:614892, 1/2)
- DOCK11 (dedicator of cytokinesis 11): autoinflammatory disease, multisystem, with immune dysregulation, X-linked (OMIM:301109, 1/4)
- IFNG (interferon gamma): immunodeficiency 69 (OMIM:618963, 1/2)
- IRF4 (interferon regulatory factor 4): immunodeficiency 131 (OMIM:621097, 1/1)
- DCLRE1C (DNA cross-link repair 1C): severe combined immunodeficiency due to DCLRE1C deficiency (OMIM:602450, 1/1)
- IRF1 (interferon regulatory factor 1): immunodeficiency 117 (OMIM:620668, 1/2)
- ORAI1 (ORAI calcium release-activated calcium modulator 1): combined immunodeficiency due to ORAI1 deficiency (OMIM:612782, 1/6)
- MCTS1 (MCTS1 re-initiation and release factor): immunodeficiency 118 (OMIM:301115, 1/5)
- FCGR3A (Fc gamma receptor IIIa): autosomal recessive primary immunodeficiency with defective spontaneous natural killer cell cytotoxicity (OMIM:615707, 1/1)
- IRF8 (interferon regulatory factor 8): immunodeficiency 32B (OMIM:226990, 1/1); Mendelian susceptibility to mycobacterial diseases due to partial IRF8 deficiency (OMIM:614893, 2/2)
- IL12B (interleukin 12B): Mendelian susceptibility to mycobacterial diseases due to complete IL12B deficiency (OMIM:614890, 1/1)
- MAP3K14 (mitogen-activated protein kinase kinase kinase 14): immunodeficiency 112 (OMIM:620449, 1/3)
- ISG15 (ISG15 ubiquitin like modifier): Mendelian susceptibility to mycobacterial diseases due to complete ISG15 deficiency (OMIM:616126, 3/3)
- SPPL2A (signal peptide peptidase like 2A): immunodeficiency 86 (OMIM:619549, 3/3)

Identifier: HP:0020086
Parent terms: is a BCG-associated disease
